Set: TBL1 22424771 ChIP-Seq 293T Human
Species: Homo sapiens
Database: Enrichr library ChEA 2022
Study: PMID:22424771
Set type: target genes near binding peaks of a transcription factor in ChIP experiments
Resource: https://maayanlab.cloud/chea3/

Genes (1578):
NBPF15, NBPF1, CD58, SIRT1, KCNA2, CTTNBP2NL, PGM1, OR10T2, ABCD3, UTS2, PAPPA2, PKP1, NFIA, DPYSL4, OLFML3, DDOST, RNF220, ATP1B1, ARHGAP22, DMRTB1, ABI1, GHITM, AKIRIN1, PPT1, SPRED1,
C1QA, GABRD, VAMP3, DKK1, HSD3B1, HP1BP3, HABP2, USP6NL, TMEM126B, EGR2, PTPN14, IVNS1ABP, ZNF697, PTHLH, KIAA0319L, SLC1A2, BMS1, TBCEL, ARHGAP29, FAM25C, RSPO1, IL23R, TAOK3, PPHLN1, GRM5,
PARP1, TCEA3, HSBP1, LHX8, CCDC34, DGKH, FAM107B, MAP3K8, MAML2, SLC9A1, LRRC42, MAP1LC3C, CELA3A, F3, CCDC73, GJB5, PTGFRN, ANK3, RBMXL1, DFFB, SGPP1, SLC35A3, TM2D1, TRIM45, PPIAL4D,
BTF3L4, MMEL1, AMBRA1, PRPF18, ENAH, ANKRD30A, GXYLT1, FBXO2, PUS7L, OR52B4, SPSB1, IFI44, CFAP144, MRPL20, ZNF436, NHLH2, PLA2G4A, E2F2, PRTFDC1, KCNK2, APBB1IP, BAMBI, OR4F3, NEK7, TIMM23,
ID3, CCND1, SLC5A8, PPIE, RASAL2, BCL9, PRMT6, EPB41, PEX14, FSCB, CSF3R, SORT1, NBPF10, ZRANB1, CD160, LZIC, SLC38A2, DPT, UCK2, CYP4A22, RNF169, LRRC55, TNFRSF18, NMNAT1, SRRM4,
C8B, FBXO28, TRIM29, CHST3, CDK8, PADI6, COL9A2, DNALI1, SAMD4A, TNFRSF25, WNT2B, MICAL2, SLC15A1, PLEKHA7, PTPRC, NSUN4, GPR25, CPEB3, FAT3, TAF12, TEKT2, GPR26, SLC25A33, HTR6, KCND3,
COL13A1, BMPR1A, AKR7A3, LHX9, GPR158, MMRN2, RGS18, DENND5A, FAM78B, CAPN9, GPSM2, LRIG3, MBNL2, SFMBT2, KIF14, RWDD3, ASB17, HES2, ST3GAL4, PRAMEF12, RASSF8, NOC2L, SNX19, NR5A2, ZBTB8B,
SMYD2, PCGF5, ZZZ3, GRIK4, CSF1, SYT14, CC2D1B, RIMKLA, FANK1, NOS1, KCNAB2, HECTD2, LRRC39, CACYBP, RNF2, PODN, ANGPTL1, NMNAT2, PGD, ABCD2, MYCBP2, STIL, PLEKHN1, API5, NBL1,
PTAFR, DPH2, BTG1, IER5, TINAGL1, SRGAP1, CLCA4, UVRAG, LMO2, AKR7L, NTM, BTBD8, RAVER2, CAMTA1, WDR37, FUBP1, IFIT5, PADI2, KCNQ4, ACTL8, ZNF365, IDE, CPXM2, PCDH15, DAB1,
SLC36A4, ITGB1, PPCS, NRG3, SEPHS1, STMN1, ZNF644, NFASC, EPHX4, OTUD7B, POU2F1, CLCC1, SVIL, GORAB, PCDH20, VWA5B1, HTR7, GJD4, HSD17B7, TAL1, NPS, CNIH3, ANKS1B, WAC, VWA1,
AJAP1, FOXD2, ATXN2, GPR3, MUC2, TRPC6, LAMC1, VTCN1, TBC1D12, DYRK2, COMMD3, ZMIZ1, RASSF5, TMEM52, TTLL10, ZNF438, GLMN, SPATA6, DRC8, GJA5, PNRC2, CA6, SLC30A7, MECR, CELA2B,
FASLG, FGGY, EIF3M, DDAH1, LRRIQ3, FEZ1, PLOD1, LHPP, SIKE1, RHCE, HMGB4, VTI1A, TACSTD2, CACNA1C, RHBDL2, KCTD3, FABP3, TET1, PRKCZ, MTUS2, SORL1, CHD1L, ZMYM6, CNTN1, FAM53B,
PSMB2, MAP7D1, ASCL1, CUL2, CHRM3, RCC2, XCL2, DOCK7, ZNF248, BBS10, VWA2, PRKCQ, TSLIG1, HAO2, CASQ2, PLXNC1, SLC30A10, TP73, FAM76A, CLCNKA, CCNY, FAM131C, ADO, PPP1R12B, DENND1B,
RDX, EEIG2, PER3, FCRL5, TMEM45B, ITGB3BP, MTF2, HSD3B2, CELF3, GPA33, ADORA3, TMCO2, DNAJC1, RAB4A, BEND5, RC3H1, MTOR, RAB38, CCNL2, PDLIM1, GATAD2B, NNMT, EDN2, TRIM33, TMEM200B,
CYP2C8, SLC2A7, URB2, HYI, AGL, NBPF6, PTBP2, SLC38A1, RBM15, FCGR2A, ST8SIA6, GTF2B, SDF4, EBNA1BP2, TNFRSF14, CD55, GUCA2B, SLAMF9, MKX, SLC4A8, LUZP1, OR4F5, MTPAP, MNAT1, PHTF1,
MIIP, PPP1R8, ACBD6, XCL1, PRB2, PLA2G2F, DEPDC1, SLC30A2, ANTXRL, RNF186, P4HA3, H6PD, GPR88, BCL2L14, GMEB1, NGF, FRMPD2, CYSLTR2, TRIM63, RD3, MED13L, CDK1, TMEM50A, IRF2BP2, KIF20B,
MAN1C1, SIK3, PRKACB, ZBTB40, PDIK1L, IL22RA1, ADAMTS20, RSU1, KDM5B, GOLGA8G, TRIM62, LMO4, SLC6A9, KCNT2, OLFML1, TTC4, PIK3C2G, RABGAP1L, CARD18, COL16A1, IKBKE, POU3F1, HMGCL, CACNA1E, ACBD3,
FSHB, OLFML2B, ITPKB, TESK2, SYT13, LMO7, MUC15, CDK11B, SPEN, PRAMEF13, HFM1, LRRC8B, RGS21, CTBP2, OTUD3, EPS8L3, CYP4B1, DNAJC16, RPRM, CRTAM, IL6R, SYF2, RHD, PLXDC2, ZNF326,
PAPSS2, CLCA1, HMCN1, DENND2C, DISC1, LY9, DHRS3, XRRA1, RAB11FIP2, NINJ2, FHAD1, TTC13, GIPC2, DHCR24, TNN, SLC45A1, ETV3, SLC16A1, WDR47, RBM34, FAM89A, ALPL, SLC19A2, UCN3, WSCD1,
UBXN10, ZP4, KRTAP5-11, ACOT7, RNF113B, NUP210L, ZNF648, KRAS, GPAM, LYST, ITIH5, RIMBP2, PRAMEF15, CENPL, LARP4B, MFAP2, KLF6, RAB3B, CAPRIN1, PRAMEF20, PRAMEF4, AKR7A2, TGFBR3, RHOBTB1, FMOD,
CACHD1, SPATA19, CORT, LRRC40, GUCA2A, FKBP4, ANO1, NEGR1, BTAF1, NKX6-2, AK5, RPAP2, KIF1B, RPS6KC1, MUTYH, GJA4, CHD5, TMEM72, PCSK9, CATSPER4, KCNIP2, ZNF239, CSTF2T, HIVEP3, GAB2,
SCP2, SLAMF6, RBBP4, OAT, PRSS38, NPHS2, ATG16L2, PRAMEF17, TNFRSF8, TARDBP, ANKRD13C, SGMS1, TMEM222, NSUN6, PARK7, SDHB, FAM163A, DUSP10, ALG6, GLRX3, ST8SIA1, ARHGEF16, YTHDF2, LRIG2, LYZL1,
RPS27, TMCO4, WLS, WDR11, RHOU, SCYL3, HPSE2, MYPN, B3GALT2, PIGV, NPL, FOXE3, ZMYND11, STX12, MAGOH, SYCP1, FAM20B, ARL5B, ME3, CD46, OPCML, SSBP3, TARBP1, SLCO1A2, CMKLR1,
HSPG2, C1QB, ARHGEF19, EXOSC10, PLCE1, PPIAL4E, TRHDE, CYP4X1, GABPB2, NOVA1, APOBEC4, SCNN1D, LYZL2, PHF13, SRGAP2, EXTL1, CHST1, AGRN, PPIH, FAF1, ZYG11A, FGFR2, PSEN2, ATF7IP, SPOCD1,
SAMD11, MAD2L2, SH3PXD2A, PDE6H, ELF3, OTUB1, SPPL3, SBK1, ARMC3, PADI1, PRAMEF8, TBX19, PRPF38A, SH3BGRL3, PTGFR, NUF2, CACNB2, VANGL2, FBLIM1, NIPAL3, GPHRA, ADAR, SSTR1, NENF, PPM1H,
PRDX6, FNBP1L, PGLYRP3, MDM4, ZNF503, TNFRSF4, SPATA21, DENND5B, ALG10B, TNFSF18, UCHL5, DNAJB12, DDR2, PTPRU, PARD3, MLLT10, ANO3, NEK2, SCEL, EIF4G3, SRP9, PPFIBP2, DCD, CD53, NDUFA12,
ATE1, RAB18, GJA9, USP24, ARHGEF10L, PHOX2A, PARP11, SLIT1, KLHDC7A, SYT10, PIP4K2A, ZBTB8A, MAN1A2, GDF10, HRNR, FGR, SSU72, FAM171A1, WDR64, ADAM12, ALOX5, SYTL1, HIF1AN, ABCA4, KPNA6,
OR4A15, MYOM3, GCLM, BTRC, ZDHHC18, MIB2, TMEM233, ATM, BCL10, TARS2, RUMY1, SOX5, RGS4, SORCS1, FAM168A, ADCY10, NADK, PABPC4, TECTA, INPP5A, STIM1, ZBTB48, PRG4, OR4C12, CNOT2,
KIF26B, TEAD1, ISG15, ECE1, FOXI2, DRD2, DCN, DIRAS3, RBM20, HES5, MSRB2, MED18, FMN2, UQCRHL, PITRM1, GRHL3, ELP4, RAP1GAP, CRCT1, RAB3IP, TFAP2E, KLHL20, KCNMB4, LDLRAD3, PAQR7,
DMAP1, THY1, TSHB, LDLRAD2, ANGPTL3, DNAJC6, SSX2IP, NFKB2, ALKBH3, CDKN2C, CYTH1, PARP4, ZNF362, ITGA8, CD82, OPRD1, FAR1, CCDC81, ZNF683, ZNF32, S100A10, CELF2, LRRC47, OPALIN, FIBIN,
FCHSD2, FAAH, RRAGC, MFN2, FICD, RBP7, ALG14, MSTO1, SNRPE, DHX9, MARCKSL1, ATP8B2, ERRFI1, S1PR1, LRRTM3, AFAP1L2, PRELP, ACOT11, EPS15, RAB20, RPL10L, KIAA2013, WNT11, CACNA1S, S100PBP,
PTER, CCDC30, FBXO6, FNDC5, TSPAN18, ZCCHC17, PRDM11, CR1L, CTNNA3, SNX27, USP48, ZSCAN20, ZRANB2, PPIAL4C, NOTCH2, TMEM117, C8A, PMVK, PBX1, NR2E3, RELT, ASAP3, RAB42, EXO1, CNN3,
ZWINT, EFHD2, EPHA8, AKNAD1, ALG10, DTL, LPAR3, TRIM44, PICALM, TMEM100, ARID5B, ACAP3, ARTN, DNAH14, PRLHR, HES4, PRAMEF19, CAND1, CAP1, MFSD2A, LRRC8D, KDM1A, DKK3, QSOX1, GALNT2,
B3GALT6, ZEB1, GPR153, COL11A1, RPE65, GADD45A, ZNF678, DIP2C, PAX6, ECHDC3, ARHGAP32, STK40, CLDN19, MTMR2, COL8A2, PPIAL4G, PPP1R3C, EIF2B3, KIFAP3, STAM, NBPF9, AGMAT, SKI, VIM, KIF5B,
ST6GALNAC3, ADARB2, MBL2, PPP2R2D, SHE, GNS, CYP26C1, CCDC3, RGS5, RTKN2, SLC16A9, MACF1, EBF3, FAM177B, SLC44A3, IQCH, CENPF, TMEM26, PHYHIPL, TAS1R1, SH2D4B, WT1, WARS2, LRRC7, GPR52,
SERTAD4, PAFAH2, PDZD8, E2F8, NCAM1, GPR157, SLAMF1, NOL9, ANKRD1, LBR, RPL22, CCDC24, L1TD1, MXI1, RGS10, TP53TG3, EXT2, ST3GAL3, MYO3A, SWAP70, ADRA2A, KIF2C, BICD1, PRKAB2, KHDRBS1,
LRRC18, SPOCK2, PTGER3, TSPAN11, PLCH2, CDK11A, AHCYL1, KCNC4, CXCL12, GAS2L3, SESN2, VPS13D, DNM3, CTSE, DNAJC11, AKR1E2, AHCTF1, EDEM3, CALML6, PKN2, WDTC1, RPS24, SHANK2, UBIAD1, SYT6,
RUMY4, UBR4, ARID1A, SLC1A7, PDSS1, ESRRG, GLIS1, ST6GALNAC5, SPON1, HNRNPR, PLEKHA6, OPTC, PRICKLE1, WDFY4, ALX4, MYEOV, JMJD1C, RCC1, KIAA1217, ZC3H12A, DDX20, PDHX, AGTRAP, MAST2, TUBGCP3,
EDARADD, CROCC, AVPR1A, CDC42, ALDH18A1, COG6, TPCN2, CCDC90B, GPR161, NOC3L, RNF11, TOR1AIP2, BRDT, WASF3, CDC50B, COL24A1, SLC6A5, OSBPL8, FCGR1A, TMCO5A, EYA3, SHISA2, ATG4C, MTHFR, MARK1,
SLFNL1, RIMS3, IPMK, XKR8, SLC25A34, C4BPA, VAV3, KCNN3, TLR5, TRIT1, CLRN3, RGS7, PLA2G5, DIP2B, VANGL1, GNL2, PINK1, INTS4, ENO1, MPZL1, THBS1, RNF115, CYP2J2, AIM2, PPIF,
RNLS, FAM13C, CEP350, PIGK, RSF1, KCNK1, CEPT1, KIAA1614, MORN1, NHSL3, CWC15, MYSM1, ATP8A2, ETS1, HSPB8, PDZK1, PLD5, WNT4, PAX7, GFRA1, MPP7, LRRC8C, AURKAIP1, NKAIN1, TXLNA,
TTLL7, EPC1, RXRG, SLC22A15, NANOS1, MYOC, FBXO44, TNFSF4, RCN1, PRAMEF1, AMOTL1, RER1, FRMD4A, PDE4B, OSCP1, SNRNP40, RNPC3, CEP170, SH3GLB1, CLPB, ZMYM1, HSPA12A, CMAS, DR1, ALDH4A1,
CELA3B, CSMD2, CLIC4, SPAG17, SFPQ, SLCO1B1, NBPF14, BCL11B, EPHA2, SYDE2, SGIP1, ZBTB17, KLF17, EPHA10, GOLGA7B, ZDHHC17, FGF9, INTS7, PFKP, SEC16B, RGS8, RRM1, ZBED5, KCNH3, CD1D,
SRM, CYP26A1, FOXJ3, PTCHD3, CD2, PRAMEF22, MYOF, WDR3, NBPF4, RNASEL, NID1, JAM3, LDLRAP1, RAB3GAP2, RUMY2, SMNDC1, CRNN, PRRX1, SOAT1, RNF207, KIF17, SLC38A4, GOLT1A, GNG4, DBT,
IFT25, PRDM2, NSMCE4A, MEGF6, TBCE, FAM43B, AK2, ATF6, SDCCAG8, GUCY1A2, TAS1R2, MTR, KLHL1, CD34, CRYZ, CAPN2, PHC2, MPPED2, PIK3R3, NAV1, ZBTB16, MTNR1B, TRNAU1AP, DMRTA2, RERE,
RGS1, OTUD1, GRK5, CREM, FMO3, BBOX1, PKP2, LGR6, EXOC6, ATP6V1G3, PTPRF, TLL2, NMT2, DIS3, CYP4Z1, THEM4, JAK1, HLX, ATF1, PIK3CD, OR10J1, DBX1, PEX10, SIPA1L2, TSPAN2,
FGF3, STK33, ANGPTL7, RGS2, STXBP3, TMEM51, LEPROT, KIF21B, INSL5, PUSL1, DPF3, CWF19L2, HOOK1, ATAD3A, GAD2, PLA2G2C, DHCR7, USH2A, AMIGO2, TNKS2, ACTRT2, NME7, ADRB1, GJA8, GAL,
SESN3, HS2ST1, KDM4A, CMPK1, CTH, TNFRSF1B, LPGAT1, WSCD2, MATN1, CUBN, PRAMEF7, TGFB2, SLC35F3, FBXO42, TMEM53, NAT10, CDC7, FLT1, ZMYND12, APCS, CYP4A11, B3GALNT2, HES3, ACP6, WASF2,
TP53I11, DLGAP3, SOX1, ZNF281, MRPL37, PTCH2, PLA2G2A, MAGI3, BMP8A, NPHP4, LRRN2, AGBL4, NECAP2, SEC22B, SVIP, PANK4, CNNM2, CAMK1D, CAMK1G, SMAP2, KLC2, ADAM30, HPCA, PCBD1, SORBS1,
HMGN2, PDPN, IGSF3, ARHGEF7, ACADM, UBE2J2, AKT3, ARHGAP21, OIT3, ATL2, CTRC, LMO3, DUSP5, FLG, DUSP16, TMEM61, RRP15, TRIM11, PHGDH, SUDS3, KCNA3, TRAF6, DPYD, BARHL2, TFB2M,
TAF3, ZMPSTE24, NEXN, JUN, IGSF21, PRMT3, ZMYM4, NAV2, UBE2T, SMYD3, MAPK8, PLA2G2E, FAM151A, CCDC18, PRKG1, CASP9, EPHB2, MGMT, XPNPEP1, DDI2, RPL11, SYT2, LGMN, FOLH1, SLC26A9,
LAMC2, TAS1R3, ATF3, CD247, CHST15, UPF2, PTP4A2, NTNG1, TSEN15, CRTAC1, EVI5, CALML3, LAPTM5, ARHGAP12, FIGNL2, KANK4, INPP5B, ADK, ZNF487, SERINC2, PRMT8, MCOLN2, CDCA8, PAX2, DNAJC12,
SLC29A3, ECHDC2, TNFRSF9, TBX15, PRAMEF10, ADD3, ICMT, SERBP1, KCNQ1, IFFO2, DDX25, SLC35D1, RCAN3, ASTN1, PALMD, PPP2R5A, DLG5, PRKAA2, AADACL3, PROX1, AHDC1, HTR1D, PTGS2, GLUL, CCDC27,
CTBS, APOA1, HHAT, TSPAN9, IFI6, LRP8, FH, PDGFD, RPRD2, NPPA, LMX1A, CLSTN1, RUNX3, LHX4, RGS13, RASSF10, ABL2, NRBF2, DPH5, ATP13A2, NCOR2, CAPN8, UROD, SLC27A3, ESRRB,
MSH4, TMEM201, MMP23B, TDRD5, IGF1, NRP1, OR4C13, CLCNKB, LCE5A, ASAH2, PGBD5, CLCN6, CRP, GNG12, ATP1A1, NUDT4, DNAJC8, UBE2U, CD5L, GDI2, DPY19L2, PLXNA2, UNC5B, HHIPL2, PDE3B,
THRAP3, GNB1, MUCL1, GATA3, COG2, CDA, NEDD1, ROR1, PUM1, SLC5A9, BCAR3, DCAF6, PARVA, CEP164, DVL1, ARID2, CDC14A, GBF1, AEBP2, PLA2G2D, PADI4, SPAG6, RET, GPN2, RPAP3,
CTTN, WDR26, GRAMD1B, ZSWIM5, DHDDS, YBX1, POGK, NT5C2, LDLRAD1, LMO1, CITED4, DFFA, ANP32E, SORCS3, RALGPS2, GPR12, STK24, SCN8A, OMA1, PFKFB3, NUDT5, KLHL21, PRR5L, OLFM3, FZD8,
UBE4B, PRAMEF11, WNT9A, TRPC4, SRRM1, CCDC6, MTF1, CRB1, TBX3, NUDC, ELAVL4, PLEKHG5, RNF19B, TP53BP2, CNR2, OSBPL9, TMEM82, PIGM, MUL1, PLEKHM2, SF3A3, TMEM278, BMP8B, SLC46A3, ODF2L,
ZNHIT6, RAG2, TMEM54, ATAD3C, CHORDC1, TNNI3K, ASCL4, PHACTR4, IL12RB2, ZFYVE9, MYBPHL, MIER1, BSDC1, CAPZB, OR5AK2, SEC23IP, ANO2, CDCP2, TACC2, SH2D5, FGD4, ERI3, PRAMEF6, TCERG1L, MKNK1,
PADI3, DCLRE1C, RGSL1, COMMD9, SNX7, TNR, ZNF691, AADACL4, C1QL3, MXRA8, PHF21A, KCNH1, GFI1, PGR, SLC25A24, ST7L, CAMK2N1, PEF1, ESPN, ABLIM1, SAMD13, ARFGAP2, ZNF684, RPS6KA1, BUB3,
PTPRJ, PRAMEF14, ATRNL1, GRIN2B, GPATCH2, LGALS8, RCSD1, SLC39A12, CASZ1, DMBX1, CD101, SLC2A5, SLC2A1, ZYG11B, APIP, OR4B1, SDC3, SNIP1, CCND2, BICC1, DISP1, XPR1, ARID4B, FBXO33, CPM,
FRRS1, TPRG1L, SCMH1, GDAP2, PLEKHO1, AGAP4, THAP3, FOXD3, NBPF3, ATP2B4, KCNMA1, NEBL, RPS29, LIN9, TMEM39B, PDE4DIP, SPATA17, SUSD4, PRDM16, AMY1C, OBSCN, IGFN1, RAP1A, TTC39A, FAM181B,
RLF, APAF1, ATAD3B, CD44, STX6, VCAM1, DOCK1, UBASH3B, ARHGEF12, KIAA0040, RYR2, GRIK3, NPPB, NDUFS5, TMED5, CTNNBIP1, HERC4, POLL, SLC44A5, MASP2, LYPLAL1, GREM2, CDC42BPA, TMEM125, KLHL17,
USP1, TMTC1, EXTL2
